Gene list: H3K4me3_Duodenum Mucosa (part 2 of 2)
Species: Homo sapiens
Database: Harmonizome dataset Roadmap Epigenomics Histone Modification Site Profiles
Set type: histone modification site profile
Association: gene-histone modification site profile associations by modification of histone near gene in cell or tissue
Measurement: histone DNA-binding by ChIP-seq

Genes, continued:
EDC3, ZCCHC17, PCED1A, ERAL1, RAET1G, TMEM192, FGF10, PPCS, GLOD5, SYPL2, CAVIN3, APOD, TBCEL, DNAI2, REG4, EPB41L3, MOAP1, RGS5, ACAP3, TBR1, MMD, STAG3L2, SMG7, PUS1, OBSL1,
KNDC1, POLR2F, COA1, BEX4, ZNF846, TMEM74, CREG2, EFCAB6, CHGB, FOXRED2, FRMD3, LSM14A, SLC7A4, BAP1, HEATR5B, HDAC6, RBM7, NDUFV3, MACF1, CCDC39, BPGM, CMC1, ZMAT1, TMEM255B, PROX1,
FAAP100, ST6GALNAC3, TRIM13, CABYR, KMT5B, TASP1, PLEKHM3, RRN3, GEN1, FAM86HP, NOLC1, TMEM14B, NOP14, VPS26A, CIMIP2C, FAM161B, BLOC1S5-TXNDC5, LINC00339, CNOT6L, MEG3, SHARPIN, C7orf57, APOO, LINC00324, SNX2,
RTTN, MTFR2, TMEM263, CHUK, GUSBP5, PDCD2L, ZNF670-ZNF695, TTC8, DISC1, CCL3, SBSPON, GAPVD1, KCTD19, AMOT, TBCB, PRIMA1, MCM8, IGFBP6, ITLN1, LOC729506, HES4, FASTK, KCTD6, TMEM121B, TMEM106B,
ZNF106, TAF2, PLAAT1, ZNF273, LOC728084, IGF1, GNG8, ALG2, SLC4A3, DSN1, GRAMD2A, MIER1, CCDC167, CCNE2, C1QL4, MIR34B, OPHN1, SLC9A7P1, PCBP1-AS1, CHN1, ZNF782, SPAG16, SP5, NPPC, TRIM71,
PRKCG, NENF, HIGD2B, SRP72, SWAP70, RFC3, FXYD5, TRNAU1AP, TLL1, IMP4, TRIP13, GGH, GSTM4, RET, KLHL27, FN1, SYT17, CHD8, RIIAD1, IL6, CTU1, MIR1282, EFS, DDX52, ZNF614,
HRH3, D2HGDH, PRDM14, GPC2, TBXT, RUNDC3A, C3orf18, IK, GFOD3P, UXS1, SLC22A4, HOMEZ, NUDT13, P3H4, BCAS3, PPP1R1A, RINL, PEF1, HGS, TRIM61, ARHGEF10L, LOC653653, DBF4B, MED22, ZDHHC12,
AQP10, POLG2, TMEM150B, GPATCH3, AASDHPPT, KIF17, H2BC17, POLA2, TRAPPC5, ARMH4, OLA1, TSPAN32, AK8, PRRX2, MTIF2, CIAO3, DTYMK, LOC100507053, SLC25A12, DDB2, BRIX1, NPL, SCYL1, TMEM272, B4GALT6,
RSPO1, ZFP69B, MIR451A, CD46, ACACA, CASP8AP2, TMSB15A, PLCXD3, ZCCHC10, EPS8L3, HOXA13, MIR425, INPP5E, LARS1, CTSF, CRIP1, POLM, UPK3A, ZNF674, ZBED3, PSKH1, UBL5, RPL26L1, ADGRL1, MRPS31,
MTARC1, TM6SF2, PSMC3, APOBEC3B, SMARCE1, WDR89, LYSET, HIBADH, DUSP28, MGAT5B, LMF1, MIR203A, TTK, PIGP, KCTD18, CEP41, BCO2, BRD9, OSBPL3, RASL10B, NKX2-1, SSBP1, ATG4C, WDR62, MIR615,
CHST10, AOX1, PPFIA2, CFAP43, GLB1L2, TBC1D8B, PHF10, CIP2A, CHM, STRN, DYNLT5, AASS, RBBP4, TEPSIN, DTD2, PARP15, BACC1, CDK18, H2AC20, PPP1R13B, CWC22, ANKIB1, PIGM, CCT5, SGF29,
TMEM50A, SESN3, PPFIBP1, SMARCD3, ZNF37BP, LDLRAP1, SLC12A5, MAGOHB, GPR19, KLF14, HSF1, ZNF233, ACTR5, COMMD6, MED29, PALM2AKAP2, CCDC157, PLPP5, EXOSC1, HOTTIP, CLPSL2, MCOLN2, LGALS17A, LRRC42, THAP8,
MED6, RAD51AP1, ZNF160, RAPGEF2, F10, IFI27L2, U2AF1, RNF135, NAT14, ATF6, MTCL3, ARL2-SNX15, TMEM204, ASPNAT, DDX54, CNPY4, ATP1B2, BEND5, CPLANE1, GSTO2, IFI44L, HDAC3, AGL, POMGNT2, POLE3,
ERCC6L2, TMEM198B, GLDC, NEUROG3, SPRYD7, ZNF197, RNF169, LOC100270804, C1RL-AS1, BBS9, CD24, TMEM127, OPLAH, PHKG2, MRPS28, ZNF519, TOMM40L, LIPT1, TOE1, WDR55, SETDB1, DCAF10, GPR132, APLF, CRISPLD1,
RSBN1L, MIRLET7I, BET1L, MYO1E, HHIPL1, CRACR2A, POLL, WBP11, MIF4GD, ADH5, ZFAND4, NT5C1A, DROSHA, SHBG, TERF2, ZFTA, LAMB2, CLIC3, C5orf34, PP12613, DLX6, MSRB3, TRIM46, DRD2, CIMIP6,
COL14A1, RRAGD, BAG4, SNAP91, PANX2, TPTE2P1, ITPR1, GALNT8, NPBWR1, ZNF18, CRELD2, CEP350, RAB9B, GUSBP10, TRIM59, C19orf47, DGCR6, PDAP1, BEAN1, DPP7, ILF3, GSC, TMEM100, SPAG7, USP32,
SLC35B3, FHIT, NACAD, LOC286189, POPDC3, TMEM68, PCDH10, DKK1, CELSR2, UTP6, SLC7A6OS, TSACC, FAM168B, MATR3, CEP295, ZC3HC1, SLC38A7, ARC, SNRPD2, GATD1, ANAPC7, ZFP64, UBE2G2, PAK5, UCP1,
HOXD1, ZNF25, KCNG3, ARL16, CFAP206, NTHL1, TFAP2C, TCEAL3, BCAS2, EXD2, HS3ST1, TMEM266, HYKK, RPAP1, GREB1L, EFHC1, SNHG1, FAM216A, FARS2, NCOR1, IL1RAPL1, ABHD14B, PRTFDC1, WDR73, CFAP47,
INTS15, PEX39, CAMTA1, TCEAL5, PGM2L1, FAM184B, SLC25A5-AS1, CCDC169, LOC155060, NCAPD2, WHAMMP3, CIAO1, CFAP44, MEP1A, NSUN2, WSCD2, RPSA2, MAF1, ECHS1, BCO1, THG1L, TMEM230, FAF2, CCDC62, ECI1,
LCMT1, GLMN, RAMP2, CPSF3, MELK, C1orf56, RPS5, FSTL5, SYT7, CERCAM, MIR4488, ECM2, SLC35E3, MCF2L, POLDIP2, LRRFIP2, FOXA2, CCDC47, TMC7, MYCBP, GMIP, ZNF890P, SULT1C4, PUDP, EIF5A2,
MAP2, LINC00574, UQCR10, MEGF11, CGNL1, HDDC3, EIF4E1B, COPS2, NCKAP5L, C8orf48, SLX4, RBSN, TTLL6, ATP8B3, BKGD, SLC38A9, MGP, ELFN2, ZNF99, SNCB, WBP2, C1orf122, AMN, VAV3, AKAP10,
RFC5, FBXO17, GLRX5, DYNC2LI1, FUCA2, SSUH2, MAP4K2, ST6GALNAC2, SNORD4B, ACER2, GPATCH4, RAB36, PIANP, CCDC137, DTX3L, OXSR1, SHPRH, UFM1, APOBR, C1D, DNAJC13, ZNF300P1, SLC35A5, SRPK2, STX17,
MRI1, GSTCD, PITHD1, FBXO36, EXOSC5, CSRP2, USP27X, RANBP3L, TSC22D3, LINC00313, ETFDH, CLIP1, STK36, ZNF630, CLSTN3, HDLBP, KHDC1, SELENON, KRT222, KCNK13, LGALS12, VSTM5, PCED1B, PIH1D2, ZFYVE9,
JOSD2, FHIP1B, RPS6KA2, C19orf44, TOR1B, MAN2B2, PMS2P1, KLHDC9, SFRP5, COMMD4, NINL, NACC1, MKKS, FAM171A2, ABHD14A, C3orf80, HS3ST2, RIDA, RADX, SERGEF, BMP8A, TMEM176A, DNM1P46, DRG1, KREMEN2,
LGI2, SLC66A2, STMN3, LOC100506083, ZRANB3, BET1, DNAJC10, SLC26A1, ABCG4, SCMH1, CROT, RHNO1, SLC39A3, FAM234B, PITX3, NECAB3, PNPT1, TMEM132E, SKP2, PDE8B, DPY19L3, MYCBPAP, DYNC2H1, SLC35E2B, DZIP3,
LIN52, MRPS7, CA11, IFNLR1, NSD2, CDK5R1, TDRKH, ZNF487, CSPG4, IP6K1, GSTM5, SMIM10L2B, TMEM161A, RBMX2, BST1, MT1JP, CXCL2, HARS2, GUCY2EP, ZNF232, IL18BP, DHFR, CDKL5, OSCP1, PRMT5,
USP35, PARG, YBX2, DTL, PF4, IFT70A, PECR, FASN, EXOSC4, LRFN3, FIG4, COL4A4, CTSO, RIMS3, CADM4, URB1, BTBD9, WEE1, SNX30, TRIM21, ARIH2OS, CA3, IRAG1, EGFLAM, IFT38,
RNF40, MGMT, CCNJL, KAT6B, ANKRD28, SYT13, FBXO3, MAB21L3, FN3K, PLEKHD1, MICU3, CENPBD1P, NQO2, EIF5B, ARMH1, PCDHGB7, SPPL2A, RPL7L1, PKD2L2, NUSAP1, SLC17A5, APBA3, PITPNC1, RAB11FIP4, MED7,
GUCY1A2, FAM76A, KRTAP10-5, MDS2, ZSWIM2, MATN3, ACOT1, TTC3, CRIPT, GJB2, LTV1, MTCP1, VAMP3, CDK2, MRPL21, TIMM29, POMT1, CDC37L1, WDR4, C9orf40, FABP6, CELF6, LRRC20, KDSR, POLR3D,
DHX57, ANKRD40, THOC5, IVD, OTUB2, P4HA3, GPAT3, LOC100506844, SLC22A17, PCDHA2, TEKT1, ZNF317, C12orf43, NCDN, HTR3A, TSFM, CMTM2, SYNJ1, SDHAP2, DNAAF11, MIR641, ROPN1L, DNAAF5, DBX2, DNAJB2,
CSNK1G1, MAD2L1, XKRX, CFAP410, ADGRV1, TESK1, LHX4, ODAD2, DNAAF9, SEMA6C, INF2, SIK1, FRMPD1, TSSK6, PITRM1, EPHA4, CCDC74A, ANKRD22, NMUR2, BAALC, GXYLT2, CCDC178, FBLIM1, FAM161A, ZNF557,
TMEM160, FAM229B, ZNF697, SEPTIN1, COMTD1, TMEM53, IL12RB1, LOC100499489, FAIM2, MFSD2B, RBM20, ZMYM6, BCKDHB, PAFAH1B3, MIR1470, H2BC26, SLC35F3, SDHAP3, HPGDS, ZNF213, SPMIP4, QPCT, INSR, LOC100268168, LOC439994,
MTOR, TMEM25, ZNF879, ERG28, BRINP2, RBM19, SNF8, NELL1, ZNF611, MOXD1, SOCS1, RUNX2, DEF8, HEATR6, EIF3J, EVI5L, INPP4B, CADM2, SNRPA1, C16orf95, RANGRF, RHOBTB1, TP53TG1, UBAP2, CYB5D1,
EOGT, INPPL1, CAMLG, ZFP1, ZNF75D, CRABP2, MYO1G, FSIP1, NAP1L3, CAPN13, TRIM14, CCDC171, ANAPC10, ERCC2, SLC9A7, PDLIM2, ANKRD34B, LANCL1, CAPG, TMEM183A, PGPEP1, INTS7, LOC100506023, RBBP5, CNPPD1,
CIRSR, SH3GL3, PREPL, GPC3, MRPL20, SDSL, LOC100505715, ELP4, CCN3, LGR6, RTL8A, GALE, SLFN13, MGC16275, SLC9A3-OT1, SC5D, RGS17, TXNRD1, NUDT14, ABCB8, CXCL16, SLC35D4, TMEM147, ZSCAN21, PCDH9,
ZNF547, HOMER1, SPIRE1, RAB22A, NSMCE1, CCNA2, BBS1, NEMP1, ELOB, GCA, PSMB1, SUPT4H1, ICMT, SOAT2, ZNF16, IL12RB2, LOC100272217, SAP130, ZNF815P, RAX, ASB7, TMEM170B, RANBP1, FAM167A, EPSTI1,
NMU, ARFGAP1, LOC100289230, SFSWAP, SEPTIN3, PPP1R16A, SLC7A6, MIR4664, COPS7A, LOC100128531, VPS26B, KDM4D, TTC4, SMIM15, H2AC11, RNF139, HACE1, ISM2, NEIL2, DECR2, FAM220A, FDXR, METTL17, ERBB2, BTBD2,
ZNF398, MBLAC1, POP7, PLBD2, POLR2J3, OAZ3, KIAA1614, ANAPC15, FIGNL1, HAUS2, SSNA1, DNAJC19, WDR49, HMCN1, DNAAF10, NUFIP1, C9orf43, GMPR, CWC25, DHRS4, SNORD115-34, HRH2, PAN3-AS1, ZBTB5, ZDHHC11,
MC4R, SHC4, PARD3B, PDZD11, SLC4A11, TSPAN9, DNAAF8, MSL3B, CLRN1, LOC220729, EML1, KCNN4, SLC6A4, GGPS1, C22orf23, LSM10, TTC14, ZNF77, KCNJ11, ZMYND19, RPF2, MRPL58, RPL12, ZNF414, ITGB3BP,
SANBR, RCAN1, MIMS1, DIP2A, GPR68, HP1BP3, MIR4434, EXO1, CEP97, BCCIP, GOT1, HMCES, FBXL20, ZNF286A, FANCI, TIRAP, SCUBE3, PTGFR, GDF10, PSPH, TMCC2, OSBPL1A, TANGO6, LHFPL1, FAXC,
DOCK1, DAP3, FER1L5, BORCS8, MT2A, GJC3, KCNIP3, DDIT3, GPR75-ASB3, CLXN, GSTA4, KIRREL3, CCDC136, PXMP4, TRIM58, BBOF1, CHMP5, LOC100507462, ZNF223, CD68, ANKRD20A11P, DGKE, VGLL3, MRPL46, PDSS2,
MTRFR, PKHD1L1, CEBPE, UNC5A, TRPC1, HEATR1, CD37, NPAS3, TOMM70, UBE2M, PAN3, RSPH14, ENO4, VCF2, POLR2J2, CLYBL, TRMT5, ZNF511, GGT6, MAP2K2, ATPAF1, SNORD50B, UGT2B7, LOC728392, MYH10,
CCDC138, RABGEF1, ENTPD8, FRAS1, MEX3B, TUBGCP4, HSPA12A, TOMM5, TRPM7, ZNF451, CLASP1, SLC71A3P, HAUS4, PPP6R2, S100PBP, SMCO4, ZNF706, RERG, NIFK, SERPINE2, BRMS1L, ISOC2, YAF2, PTCD1, STK25,
BOP1, CPNE5, MIR4792, MEAF6, SLC18B1, SPRY3, IGF2BP2, ANKRD49, SPATA7, GRAMD1C, LOC283194, ADGRD1, CORO1C, PIEZO2, FBXW7, TMCO6, SLC5A6, SLC5A4, ERLEC1, EFCAB10, BPNT1, PEAK1, DDX21, GUCY1A1, ATP5PB,
NDUFA2, SLC25A48, ENDOV, MCC, CIT, DCXR, SCNN1G, CFAP90, GARRE1, EZH1, NME6, H2AC8, PLAAT5, RAB23, DRC11, TEKT4P2, SLC34A2, CFAP95, CDCA3, CCDC13, SNORD45A, KMT5C, RNPS1, IFIT5, RIMKLA,
SESTD1, KCNH1, FLII, MINDY1, LOC375196, CNEP1R1, TPRA1, POM121L2, C11orf65, NDUFAF4, HOXD9, MAGED1, FLT3, ZWINT, IRS4, FCHO1, DERL2, ING5, SMYD5, TIMM23, RIBC2, TFAM, TFAP2E, EPHA1, NDUFB5,
PRKG1, EPHB6, ZBTB47, SKA1, ALKBH3, RANBP17, RFPL2, RIPPLY2, MIR4665, S100A16, EML3, ALPL, SASS6, COQ9, TULP3, PYGO2, YIPF4, MRPL30, XRCC5, LOC100507564, MITF, PON1, ZNF845, SEPHS1, KRTCAP2,
WDR86, RASA2, OPRL1, CARD10, SLC9B1, NIN, GXYLT1, RPA2, KDM5D, GAREM2, CLBA1, RIC8B, ARMCX2, EPM2A, AGT, TOP1MT, EXD3, PAQR9, KBTBD11, NPHS2, TMEM183BP, BTD, GTF2IRD1, QRFPR, TMLHE,
EEF1DP3, GET1, SHISA5, CACHD1, ADSS1, GNAZ, NFKBIB, SIKE1, CCRL2, TMEM145, MAP9, MAPK8IP2, SMPD4, ADAM8, SOD1, IRAK1BP1, TIMP4, STIL, GTF3C3, TGIF2-RAB5IF, SMPD2, COA4, CCDC150, P3H1, SNPH,
UBR4, ZNF883, GOLGA7B, GRIPAP1, HMOX1, DRC5, HS6ST3, ARFGEF1, SMUG1, DUSP23, KCNV1, NSA2, ZCCHC9, NANOS1, MIR4437, UXT, NSMAF, CEP89, C6orf52, NBPF1, LOC728819, HNRNPUL2, BICDL1, SUV39H1, PLXNA3,
VCF1, TXLNB, MANBA, IMPA2, ZC3H6, MPND, RMP64, MIR3184, TMEM50B, DNAI3, ZNF660, DKK4, FCAMR, EMC8, MARK2P9, WNT9B, ZNF343, TRMT10C, TMEM87A, NTAQ1, ZNF517, ZNF286B, PRTG, DHRS4L1, NUBP2,
RTL10, HARS1, DNM3, CACNA2D2, IZUMO1, MED25, MTMR2, RDH14, SGSM2, UTP20, LRRC75B, POLD2, ADARB1, EXOC7, VEZT, TRAM1L1, ZNF365, MIIP, LOC63930, ZNF793, MMAB, LOC100131655, TNFRSF11B, SNHG7, GTF3C5,
TADA2A, SNHG4, NDUFAF6, FAM124A, PEX19, TTLL1, SOWAHC, DRG2, DHDH, TBC1D9B, LY6E-DT, MPV17L2, HMGB2, VIPR2, PABPC1L, SNORA21, PSMB7, SENP1, POLE, CFAP263, AHCY, LZTFL1, ZNF428, C2CD2, EIF3D,
TTLL13, NODAL, ZSCAN22, GPKOW, AS3MT, LOC100287015, SEMA3C, ELP1, ZNF529, SRCIN1, CDC123, TTC23L, MT3, SLFN12L, POP1, CLUL1, STX8, SHROOM4, ZNF571, ZNF334, CCDC124, BCS1L, ZNF678, CTC1, RPP25,
BMP3, CHCHD4, GLRA3, IGFBP3, CENPH, SNAP29, SALL1, RNF217-AS1, MRPL11, ZDHHC15, APLN, METTL8, INTS12, TST, SLC13A1, GBX1, NAA15, ENPP5, ADCY5, SNX32, COA6, TMEM116, PACSIN1, TIGD6, FAM20B,
DENND4A, ITGB1BP1, DACH2, PHKA2, ANAPC13, SPAG6, TRMT2A, NAA38, KLHL2, PLRG1, H2BC21, CFAP298, ATR, ZRSR2, LRRC31, KRCC1, CPTP, GPR83, TTF2, WIPF2, EMX2OS, SHOC2, JAKMIP1, ATP9B, ZNF778,
ARL6, BROX, ERMAP, ZBTB26, CHURC1, FABP3, ITGB7, HJURP, EIF2B3, EXTL3, DIS3L, TRMT6, MIR802, GLP1R, MIR203B, DNAJA2, SUOX, BLVRA, AAR2, ERVMER34-1, PEX26, AP3S1, LIN7C, GMEB2, BNIP3L,
SNORD26, ILDR2, C20orf202, BUB1, ZNF202, TNFSF9, ZNF717, TRMT2B, ZBTB20, RNF20, ORC5, CEACAM20, UCHL3, RRP9, KIF27, PTPRD, EFHC2, BMPR1B, ARB2A, IGHMBP2, SLC35E2A, MIR365A, ECEL1P2, PTGES, NTN4,
DSEL, FBXO25, DYDC2, DBT, TRAF7, ZP3, TIMM13, ZNF568, R3HDM4, RAB30, LY6S-AS1, MIR3178, ANKRD27, CDPF1, RAB5C, HMSD, MIR210HG, MSANTD4, GINS4, DYNC2I1, ADGB, CDR2L, ARSA, ARID3A, LCA5,
ZNF626, INTS8, ENPP7, ZNF850, PCBP4, CAP2, NEBL, ATP11A, SCN5A, SLC30A2, MMP1, NPRL3, PLPPR1, TMEM67, PRXL2B, SEC24C, HABP4, TRAPPC8, ZNF646, GMNC, KCTD17, RPN2, DNAH11, PAH, CRIP3,
MTMR7, OLFML2B, TMEM256, QNG1, KDF1, SAP30, BEND6, DISP1, UGDH, TRAT1, ERGIC2, UVRAG, SLIT2, ARHGAP23, PSAT1, LOC644554, LOC284798, MMUT, GRIN3A, JRKL, SLC10A3, TMEM18, TNFAIP1, SETD7, YEATS4,
PGBD2, LUZP2, AMZ2P1, SPSB3, RAP1GDS1, NCOA7, SLC35E4, RRP7BP, BLOC1S6, RXFP3, WDR5B, DBI, FERMT3, RABEP2, ENOX1, THNSL1, CHURC1-FNTB, PFKM, DGKA, RETREG1, PTDSS1, SLC30A6, SNX4, TMUB2, ZNF512,
MKI67, DDX19A, CHCHD2, CENPL, CAPRIN2, LOC645434, EBF3, DDX42, ZXDA, AASDH, TM2D1, CCDC198, CENPF, HMGCR, AKAP5, FBXO4, RAD54L, SACK1A, NUMA1, DYNLRB1, C2orf42, LRRN2, HSD17B7, RTL5, STK11IP,
FBXL13, TIFA, MIR1207, ACP6, SYCE2, MIR4453HG, RUSF1, LGALS9C, URGCP, OARD1, JMJD1C, HLCS, C4orf46, SCN4B, MRM3, ARHGEF7, UBAC1, COX15, STAT2, SPIN2B, ZFP30, LTBP1, HSD52, BTBD10, PDGFD,
RAB3A, UBE2F-SCLY, APOBEC3H, GKAP1, UPF3B, ACAT2, CHRNB4, ZBTB2, CHERP, CHST14, LINC00467, SERHL2, PSMD5, CTR9, TMEM221, ATRX, TAF6L, XRCC1, AP3B1, CWC15, DDX59, PCBD2, HOXB13, TP53BP1, PPP4R4,
NF1, MTERF1, RPL23AP53, TATDN1, CLPTM1L, CEP126, HELLS, SALL2, BCORP1, IKZF2, NEURL4, TWSG1, CBL, TMEM134, STK32A, HMG20B, ARG2, HSD11B2, EFR3B, REX1BD, ABCC6, VPS33A, GLT8D1, CCDC141, DIAPH3,
RAET1L, OGDHL, MYEF2, MRE11, NTRK3, GTF2H5, ZNF382, SIX2, SUPT7L, SPDYA, MSTO2P, TMEM202, MSRA, EMBP1, ZNF780B, GCSH, MRPL18, EGOT, WFIKKN2, TCF7L1, HERC1, HPSE, MAP4K3, GAR1, LLGL1,
CCNP, GPR3, TTF1, SORCS1, NUDCD1, G6PD, GAN, CHAF1B, ZDHHC4, PAPOLB, TMEM167B, C1orf210, FAM135B, FAM174A, USP18, USP13, TIMM9, BOLL, ZNF496, ATG10, KRT10-AS1, COQ7, MYPOP, OFD1, RCBTB1,
AP2A1, ATPSCKMT, IRX3, KCNH2, COL25A1, PRMT3, VSTM2A, METTL21A, DEPDC1, COL21A1, AXDND1, HMGCL, RTF1, INTS11, BMS1P4, ALDOC, KIF4A, RABGGTA, MIR3180-4, PBLD, CFAP36, CLMB, SPSB4, ARL2, MIR4754,
PGAP3, MCTP1, TPRN, RPS23, PDE4A, CHD6, SLC25A16, RABL2B, SRCAP, HIVEP3, GALNS, ATP6V1H, LPAR5, CGGBP1, DUOX1, EHHADH, EPHX3, PGBD4, WDR17, PAFAH2, PTGIS, C1orf50, SRSF11, RMND1, ESR2,
ABCA6, METTL14, MAP6, PTRH2, CREB3L1, GPR150, RETNLB, AMMECR1L, NCKAP1L, ASCC2, RFC2, OTOP2, DCPH1, ZNF114, CENPP, AFG1L, SPATA4, COPG1, ACHE, PLK4, TMEM138, KCNMB4, FAM20A, SOX7, KIAA0232,
MCRIP1, LOC728739, DPY19L2P4, CSTF2T, DNAH10, TMED1, PPFIBP2, EPOP, CEP170B, ERI2, GAS2L3, APRT, BCL2L12, AURKB, DIPK1A, SPAG5-AS1, FCSK, TXNL4A, ATPAF2, CLVS2, LINC02913, MRPS11, MARK1, MTF1, ERCC6L,
INTS6, MIR564, FBLN2, BZW2, KIF26A, TSNARE1, CDH12, ANXA2R, SKA3, ATRNL1, FAM86EP, URB1-DT, USP40, PTPA, AMER1, HAND1, NOL8, UQCRH, IGF1R, UGGT2, ADAMTSL1, LINC00685, AK7, NXNL2, ATG12,
MCM3, DOK7, VMP1, LCN2, TMEM169, CKAP4, CFAP210, MBOAT7, MRPL1, FGD4, SYT10, DRC9, SUGP2, ACTN2, PMS2P4, OASL, GORAB, PARS2, KL, NMB, CCT4, B2M, CLDN15, MAPKAP1, ZNF830,
ACP1, MAGEF1, FAM218A, POLR3E, BBS10, SHTN1, DTWD2, CD3D, MRPS18C, IFT20, NBR2, ADAM15, HSCB, TMEM117, KIF16B, TSLIG3A, C1QTNF2, GOLGA1, PXMP2, SLC16A9, IFT81, PASK, IMPDH2, MXD4, CERS4,
B4GALNT3, UBFD1, AKIP1, NME5, OSTM1, ERCC6, SUV39H2, TBC1D19, PILRB, PTGDR, TTLL9, TOP6BL, TMEM135, HNF4A, ORMDL1, TMX2-CTNND1, LNP1, MIXL1, CDKL3, USP4, USP20, ZNF408, NDUFS3, IGFBP1, MICAL3,
GLS2, OSM, TIGD1, SARS2, TEDC2, CFAP61, SNORD52, TTC28-AS1, DHRS13, ZNF700, FPGT-TNNI3K, G0S2, PACRG, MRPS27, CUX1, ZDHHC3, MAP1LC3B2, NIBAN2, KIAA0825, ACSM3, SNORD110, DIRAS3, LOC728730, RBAK, RSPH4A,
SNRNP25, KCNB2, GBE1, PLIN3, GNAI3, MRPS16, MAP7D2, TTC21B, CCNI, TRPV4, ASCC1, CTH, RNF150, MTX3, OIP5, MSH2, MAP3K15, ZC2HC1A, PKMYT1, FKBP11, ACRBP, SNORD58A, LOC441666, CR2, PCOTH,
ZNF624, ZNF142, SLC25A46, PARK7, MAD2L2, IRS2, TGFBRAP1, LOC100132352, RARRES1, ATAD3A, GPR107, EIF3F, ZBTB6, RASSF8, TACR1, DNASE1L2, LAMTOR5, PRPF4, CDH26, COMMD1, ZFYVE28, SSR2, SUB1, ESYT2, SPA17,
ALDH3A1, MYO1C, SNAI3, PTCD2, RASL11B, ADPGK, CTNNA2, NPR2, ERMARD, POMT2, SNX7, RPP40, SNORD25, MSTO1, ZFP3, PTGR2, PTOV1, CCDC14, AFF3, ORC3, MAGEE2, SENP7, HELQ, ZNF876P, RTN4IP1,
TXN2, MTREX, SYTL4, METTL2B, BAD, ZDHHC1, SEPTIN7P9, SNORA10, ZNF596, MIR3153, ARAP1, STAC2, POLR3F, SEC61B, LOC554223, FBXO45, IL13RA1, SOD3, UBTD1, LOC730102, GNMT, OSR2, CCDC121, SHC3, COL27A1,
C8orf33, ASB3, NCAM2, ZFR, PDE1B, ZFAND2B, TRAIP, SPATC1L, H2AC17, INTS9, LINC00652, CLINT1, CORIN, SLC35F1, MIPOL1, PIK3CG, SNRNP48, RRP7A, SHISA4, VPS4B, DPYSL5, ANXA5, NOTO, CMYA5, ADORA1,
IGSF9, ZNF76, ACAD8, CPLANE2, SNX31, ZNF221, GPR25, BBS4, NWD1, LY6E, ANKS1B, CYP26A1, PMF1, LRRC10B, SLC38A6, SERINC4, MRPL38, MTRF1, LRAT, MAP3K9, AAGAB, EID2, WSCD1, TONSL, KYAT1,
LHX9, FMOD, ZSWIM6, PCIF1, PALB2, CIMAP3, SNORA9, FAM201A, GHRL, PARPBP, UGT1A8, DRAXIN, PIGH, H3C6, ANKLE1, KIAA0753, INSYN2A, NDUFS4, SPRYD3, PMS1, LOC440461, MTAP, HS3ST3B1, SNHG10, RBPMS2,
TMEM9, RABL3, SF3B6, DDIT4L, DRAM2, BRCA1, TMEFF2, TUT1, EEFSEC, SERHL, PNMA8A, GDPD5, SAYSD1, INAFM1, PPM1M, SNORD54, RAD51, RNLS, CDKL1, MIR4767, ARPC4-TTLL3, CSTF2, ZNF574, LETMD1, PPHLN1,
ZBTB45, EIF3I, APAF1, CENPK, MAU2, AKAP7, SLC44A3, SLC67A2, MED26, ATG4B, NIPSNAP2, SACS, GCC1, LRP12, PDZK1IP1, ZNF436-AS1, DNAH6, RBM18, GORASP1, MERTK, FAM185A, RPS6KA6, RPS12, EFCAB13, ATXN3,
RGS9BP, TMEM163, DARS1, LRRN1, COLEC12, RBAK-RBAKDN, EMB, IKZF4, NUBPL, XRN2, ARHGAP45, KIF23, PLD3, CNOT2, ZSCAN1, MSANTD3, C9orf163, ELOF1, EAF1, CDT1, TOMM20L, MRPL45, ANXA7, ENOX2, CES1,
CCDC92, POMP, HERC6, NUDT7, NME1, CDC23, ZYG11B, KRTAP16-1, NUB1, RAB24, BMS1, FREM2, PRDM15, PRC1, DNAL1, LOC339874, OPA3, NARF, H1-10, RFWD3, SLC35D3, WDR54, NRIP2, ATP6V0D1, SLC47A1,
CNTNAP2, HDX, DNAJC14, DCTN5, TTYH2, SNORD46, TTBK2, MAT1A, SMIM20, SH3RF3, SEL1L3, PNMT, GRAMD1B, TLR6, CIAPIN1, ICE1, MIR4750, ODAPH, FRS3, CCDC82, SCN3B, UBXN2A, TMEM72, CCDC174, ARL10,
TTPAL, INGX, TBL1X, EXOC2, SGK1, CA8, CLSPN, CFAP251, SPOCK3, SCO1, CSTF1, FLJ30679, SPTSSB, PDZD9, DZANK1, HNRNPUL2-BSCL2, IRAG1-AS1, PRRT3, ANKRD16, CENPE, SOX21, KCNF1, TMEM33, NRM, NUP93,
KIF20A, SNRNP200, SKOR1, RIOK2, MTMR1, SNORD27, SULT2B1, WDR72, UPF3A, LINC00336, ELAPOR2, SLC16A6, ECH1, PF4V1, ARHGAP12, C9orf72, CRELD1, ADAMTSL4, ARFRP1, MIGA1, BRF1, LARP1B, PTRH1, CFAP65, ZNF774,
RBP4, SERAC1, P3H3, ALG10, FUBP3, APOBEC4, MOSMO, IFIT2, MICU2, SIMC1, CC2D2A, LPAR3, RTRAF, AIRIM, C10orf88, COMMD3, TAF9B, UBXN10, NDUFAF1, PORCN, XAB2, HSD17B14, EID3, HIRA, SAMD9L,
ZNF287, MARCHF4, CITED4, DOCK8, C4orf36, COL7A1, NYAP1, TMEM60, SLC25A19, TRPT1, FBXL9P, ZNF137P, BORCS8-MEF2B, CCDC63, SPICE1, MKS1, SLC23A3, CCNJ, MIR4634, LOC283683, COCH, AP3S2, NAT2, EIF3L, LOC100130298,
RPRML, ZNF391, SNORD42A, FAM120A, ROR1, CINP, ELMOD2, CPEB3, B9D1, ZNF682, FNDC1, GPN1, SGSM3, MVD, MDFI, CHAC1, DNAJC18, ZNF691, PRXL2A, ZDHHC8BP, PRR5, SPCS1, PALS2, PIK3CA, DCBLD2,
ISL1, ORMDL2, DYNC1H1, CD8A, PAK6-AS1, CUL4A, SEPTIN5, SPATA33, HSD17B4, KIF24, NOL4, KHDRBS2, BRWD1, CSTPP1, LRRC36, TSGA10, SBDSP1, ZNF331, CCNI2, CHMP7, PLCB4, SYVN1, ZC3H12C, ZNF584, ZCCHC12,
NUP214, BLK, TAF5L, PDCD10, AFMID, DNAJC27, MCM2, YIPF1, CLDN1, GART, GPX4, TMCO4, ARSK, DDX60, AGBL5, ZNF358, NRIP3, MRPS21, LOC100506990, HES5, MZT2B, ECI2, AGBL4, PPP3CA, THADA,
ENTPD3, DTNBP1, STAT5B, ATAD2B, METTL27, ATG13, ZFP90, PPP1R12C, AGPAT5, TMEM107, GLI3, ZNF446, TMEM256-PLSCR3, CDKN3, CCDC57, DNAH14, LINC00240, RAB4B, STK40, MFAP3, FLCN, FBN2, MVK, STRIP2, UBE2F,
ZDHHC16, HBEGF, REV1, SNX1, PHF24, INO80, PLEKHG7, IDUA, ZNF670, LOC285484, LPIN2, USP19, GBP1P1, TBC1D1, DNAJC12, GPR158, DDX11, LOC100240735, UBAP1, BAG1, NR2F6, YRDC, MTHFSD, VTRNA1-1, HSPBP1,
ADSL, TRMO, ZC3H10, CHIC1, ECT2L, SUPT3H, HOPX, ADAT2, CLIP4, HARBI1, PYROXD2, H2AC25, GOLM2, H2AC15, ZNF346, DEAF1, ZNF747, PAPSS1, ERG, RASSF10, FOXRED1, HERC3, CBY1, MTX1, DYDC1,
CCT7, SPG11, DDX11L2, GMCL1, SKIC3, RHCG, APOC1P1, RPL28, PNMA2, HACD2, THYN1, PTCH2, AUTS2, FKBP5, NAGPA, SLC6A1, BBS5, ETV5, SCTR, NPM2, UQCRQ, ATP5ME, UBE2Q2P1, HYI, YBX3P1,
YJU2, VGLL2, TMEM144, PPP2R3B, ATP2C1, NALF1, MT1IP, SV2C, MIR3960, MTFR1L, SLC13A3, ZNF726, AOPEP, SHCBP1, UBAC2-AS1, TIPIN, CC2D2B, CHTF8, FAM50B, HROB, NOP16, HTRA4, RCE1, BMPER, PLA2R1,
MIR1258, HHIP, LYSMD4, STON1, NDST4, SS18L1, SNAPIN, PKP1, RPS6KC1, LOC728752, CPNE2, RND2, PREX2, CHMP2B, CFAP20DC, BRF2, EYA1, ABCC6P1, PITPNB, ABCA3, KCNIP4, ABITRAM, FFAR2, CAMKV, GRID1,
APOBEC3C, CHST9, KCNJ8, FMO4, ABHD14A-ACY1, FBXW9, ASNS, SAFB, SMU1, POMK, ZNF70, NHLRC2, RNF170, UFD1, YJU2B, ZNF354A, SOX12, PLCL1, GGACT, C4orf33, SF3B2, PM20D1, RAPGEF4, ZNF396, NCAPD3,
IARS1, EGFEM1P, USE1, LINC01465, SNORA26, TRIAP1, SUPT20H, TEX264, FAM162B, CRTAC1, SGO1, CLCN2, ESPL1, YPEL1, TMEM130, TSPAN17, GCNT2, GDAP2, FBF1, ZBED8, HSPB6, LRRC34, KRABD3, PPARA, TMEM26,
SPHKAP, CCNE1, GUSBP4, DNMT3B, MMP11, FHIP2B, RAD52, RABEPK, ZNG1A, SCML2, LRGUK, AP5Z1, PPIL3, HOXB9, NPHP4, BAALC-AS2, LACTB, GIPC1, IL7R, STEAP1B, ABI2, DCC, EPB41, DERL3, KNOP1,
SLC66A1LP, PRRT4, LRRC49, MATCAP1, PCDHB4, CYB5B, ASTN2, RYK, AREL1, RPAP2, DOK1, KCNQ4, CCDC149, GHR, MIR4479, IL1RN, CEP83, AGA, LIG1, PAQR4, PARP3, RHOT1, CCNQ, MIR1304, MAPK15,
TMSB4X, PCDHB3, CEP131, RHPN1, SNTG2, RTN4RL1, TSEN2, GID4, RBBP8NL, TXNRD3, ZSWIM1, EP400, HEXIM2, COX6A2, LMTK1, PNRC2, SDHAF1, DDX23, MAPKAPK5, FAM120A2P, PRR7, CALB2, ABHD18, ANO5, CDCP2,
DHX30, RTN4R, UPP1, RFNG, LAMTOR2, RAD21L1, MNMIP1, VAX2, BFAR, NMT2, CNTFR, CYP4V2, FANCE, PIP4K2C, APEH, VMA22, CASTOR1, SCPEP1, GAS5, KRTAP12-3, MIR648, SPATA2, HIRIP3, SUSD2, PPP4R1L,
DOCK3, ALDH3A2, CDCA5, DPYSL2, ISY1-RAB43, NEK2, CNPY1, LOC645513, COG7, PMEL, MAGEH1, ICAM2, PSMA3-AS1, ADARB2, SLC25A42, SART3, CDH23, FBXL18, RFX8, LIMD2, FBXO47, AHI1-DT, TIMMDC1, USP51, HECTD2,
PHPT1, PFN2, GNPDA2, MIR194-2, TSR1, SLC38A3, ADGRB3, CXADR, CA12, CAB39L, MMGT1, LRRC23, MCM4, MIR199A1, PIGZ, ZNF629, IMMP1L, RAC3, ETNPPL, ASAH2B, PODXL, JPH1, BRPF1, ITCH, CEBPZ,
LOC643387, LYRM2, CCN5, C9orf78, CFAP161, NCAPG2, MANEA, CEP44, ANK3, DUOX2
